# D-glutamate cyclase activity

Organism: Xenopus tropicalis
Source: Gene Ontology annotations
Aspect: molecular function
Evidence codes: IBA biological aspect of ancestor; IEA electronic annotation

Catalysis of the reaction: D-glutamate = 5-oxo-D-proline + H2O.

Genes annotated directly (1):
- dglucy (D-glutamate cyclase): enables, IEA; IBA

Identifier: GO:0047820
Parent terms: is a cyclase activity; is a hydro-lyase activity
